Organism: Xenopus tropicalis
Source: Alliance of Genome Resources disease annotations
Evidence codes: IEA electronic annotation

Associated genes (1):
- hkdc1l (hexokinase domain containing 1 like): implicated via orthology, IEA based on HKDC1 (Hsa)

Disease: retinitis pigmentosa 92
A retinitis pigmentosa characterized by relatively mild disease, with onset of night blindness and vision loss in the third to sixth decades of life that has material basis in homozygous mutation in the HKDC1 gene on chromosome 10q22.
Identifier: DOID:0061107
Synonyms: RP92
Parent terms: is a autosomal recessive disease; is a retinitis pigmentosa
